Organism: Caenorhabditis elegans
Source: WormEnrichr library Coexpression Predicted GO Biological Process 2018
Set type: genes predicted for the term from their co-expression with genes already linked to it

Genes (200):
ssl-1 pole-1 lin-38 rbc-1 F10G7.10 trr-1 ppk-3 hecd-1 ikke-1 W07E11.1 psme-4 R06F6.8 tol-1 smgl-1 unc-26 rde-12 daf-8 him-1 depd-5 fbxl-3 toe-1 sqv-6 mrck-1 vps-13D par-3
mtm-3 uso-1 top-2 xrn-1 dhhc-8 sftb-1 sfa-1 phkb-1 T05H10.1 lin-36 mrp-7 npp-3 trpp-8 gon-2 fcho-1 tftc-1 ubr-1 prp-8 rrf-3 ints-2 gap-3 cpsf-1 vps-15 hgap-2 rrf-2
ZK524.4 tbc-9 vps-54 agef-1 sin-3 sdc-3 snx-27 usp28 pmr-1 vps-41 ced-1 spt-5 cand-1 rabx-5 dis-3 clh-5 pad-1 dhc-1 phka-1 F22G12.4 vps-11 uba-1 magi-1 rde-1 gex-2
apr-1 mtk-1 sma-1 eel-1 ttc-7 alkb-8 vab-10 glp-1 pezo-1 npp-21 rha-2 soap-1 vps-18 cnt-2 T16G12.6 set-16 cmtr-1 npp-14 unc-40 ten-1 vab-1 ego-2 rme-8 let-711 apc-17
ced-7 rict-1 spr-5 smc-4 par-4 cbp-1 npp-6 vps-50 mel-28 rpm-1 znfx-1 sma-9 vps-16 sur-2 clk-2 zyg-8 tat-5 rin-1 arid-1 ced-5 ubr-5 Y54E10A.11 cdh-4 npp-15 atm-1
catp-6 lin-13 rod-1 emb-5 sax-7 let-363 scc-2 scc-3 hpo-11 F25G6.9 lat-1 snf-6 R05D3.12 top-3B smg-1 cua-1 clr-1 crml-1 marc-6 taf-1 athp-2 tbc-11 lin-59 tbc-14 mrp-6
let-526 Y59C2A.2 his-48 zyg-9 plx-1 met-2 unc-33 lrp-2 tra-2 Y54E2A.4 rme-6 ama-1 tbc-13 snrp-200 epg-5 pek-1 cogc-1 eat-3 sax-2 hmp-2 gcn-2 gop-1 unc-71 kin-18 ints-1
npp-10 atl-1 dpy-28 gcn-1 wve-1 nhl-2 xpd-1 agl-1 gck-4 daf-2 sel-2 wnk-1 rgr-1 gex-3 zoo-1 nmy-2 lrk-1 clh-6 apc-1 chc-1 F55F10.1 let-765 nfi-1 lpd-3 daf-15

Gene list: phosphatidylinositol-mediated signaling (GO:0048015)
